# Granulomatous Slack Skin

Organism: Homo sapiens
Source: DisGeNET, curated associations
Class: Neoplastic Process

Associated genes (22):
- FAS (Fas cell surface death receptor): score 0.30; CTD; 1 papers
- RHOA (ras homolog family member A): score 0.30; CTD; 1 papers
- ATM (ATM serine/threonine kinase): score 0.30; CTD; 1 papers
- BAX (BCL2 associated X, apoptosis regulator): score 0.30; CTD; 1 papers
- BRAF (B-Raf proto-oncogene, serine/threonine kinase): score 0.30; CTD; 1 papers
- CD28 (CD28 molecule): score 0.30; CTD; 2 papers
- CDKN2A (cyclin dependent kinase inhibitor 2A): score 0.30; CTD; 1 papers
- CTLA4 (cytotoxic T-lymphocyte associated protein 4): score 0.30; CTD; 1 papers
- DNMT3A (DNA methyltransferase 3 alpha): score 0.30; CTD; 1 papers
- IRF4 (interferon regulatory factor 4): score 0.30; CTD; 1 papers
- MCL1 (MCL1 apoptosis regulator, BCL2 family member): score 0.30; CTD; 1 papers
- NFKB2 (nuclear factor kappa B subunit 2): score 0.30; CTD; 1 papers
- PLCG1 (phospholipase C gamma 1): score 0.30; CTD; 1 papers
- PRKCQ (protein kinase C theta): score 0.30; CTD; 1 papers
- STAT5B (signal transducer and activator of transcription 5B): score 0.30; CTD; 1 papers
- ZEB1 (zinc finger E-box binding homeobox 1): score 0.30; CTD; 1 papers
- TNFAIP3 (TNF alpha induced protein 3): score 0.30; CTD; 1 papers
- TP53 (tumor protein p53): score 0.30; CTD; 1 papers
- ARID1A (AT-rich interaction domain 1A): score 0.30; CTD; 1 papers
- CTCF (CCCTC-binding factor): score 0.30; CTD; 1 papers
- CARD11 (caspase recruitment domain family member 11): score 0.30; CTD; 1 papers
- MIR22 (microRNA 22): score 0.30; CTD; 1 papers

UMLS: C0376407
